Organism: Homo sapiens
Source: GTRD 20.06 (part 2 of 6)
Method: at least one ChIP-seq meta-cluster of the factor in the promoter, -1000 to +100 bp from the transcription start site

Bound genes, continued:
LINC01625, CADM2, LPAR3, ENSG00000256237, ARHGEF2, UBE3C, SECISBP2, ENSG00000249307, ENSG00000258592, ENSG00000249773, AC125494.1, ST14, AL135905.1, SLC28A3-AS1, TUBA1A, IARS2, ENSG00000241990, CCDC77, LOC105371824, IQSEC2, ENSG00000228020, ZNF629, C8orf33, CES2, ACTBL2,
ENSG00000253853, CBX2, IFT38, B4GALT5, FOXA1, NANOS1, BAMBI, AC006967.3, LINC02863, ENSG00000233396, ADH4, RNU6-1039P, LOC105372753, TRAPPC9, SPHK1, MPHOSPH6, RNU6-174P, TTC23L-AS1, CUZD1, ENSG00000276302, ABHD14B, MT-ATP8, ENSG00000236643, SMARCE1, RPL22L1,
FBXL18, CHRNB4, LOC124900246, ENSG00000272931, ITPRIP, PACC1, FKBP1A, ITPK1, ADCYAP1, SLITRK3, ENSG00000205534, DRC3, ENSG00000261886, ANO2, HLA-V, MTCO2P21, SAA3P, ENSG00000239926, KLF3, TSSK6, LINC02983, GPCPD1, ENSG00000179038, SUN2, SPATA17,
ZSWIM8, CFB, ENSG00000277460, AC135050.3, FAAP24, LY96, DPH1, KRTAP4-9, LYVE1, ENSG00000275784, ENSG00000273701, NDUFAF2, CBX7, ERAP2, COQ8B, ZFP37, ENSG00000260285, LINC01600, IL7R, LOC107984948, ITGB1, TMEM41B, ENSG00000280364, C2CD5, MRPL10,
PHTF2, RPL23AP77, EIF4G2, TSFM, KRT18P59, MROH2A, ARL15, AC006213.4, GALT, ENSG00000249973, PEF1, CYLD-AS2, ENSG00000176912, SCGB3A2, AC099541.1, TMEM175, SF3A1, MSH5, RBFOX3, TWSG1, INTS4, ZNF721, LINC01852, ENSG00000260498, CECR3,
CCDC142, RPS11P5, EVPL, ALOXE3, CLDN8, SACK1A, IRX3, KALRN, UCHL1-DT, AC096637.1, AC073896.4, ENSG00000238045, CHURC1, PRANCR, RPS29P20, RAD21, AL513314.1, VARS2, COPS8-DT, LINC00709, ARL6, RPS17P6, RPL22P2, SBF2-AS1, NUP133,
HJV, SLAIN2, CENPO, FBXO25, RNU4ATAC, SMCO1, CHRAC1, BHLHE41, GMCL1, GOLGA7, ARHGAP44, CCDC146, CSTF2, ENSG00000256311, CCNG1, SDHAF2, LPCAT3, MAPK3, LINC01350, C2CD4D, UGP2, ENSG00000279137, ELOVL5, LRRC71, BATF3,
EHBP1, SWT1, H6PD, POP5, LOC101928708, TMEM14C, GLIPR1L1, EMC2, AL358933.1, PRSS3P1, ENSG00000234922, USP32, ENSG00000271943, PTDSS1, RN7SKP241, CLCA2, OTOGL, LINC02569, M1AP, POLR2H, C15orf40, STK33, ENSG00000254702, FAM169A, ERAP1,
LOXL1-AS1, PHYHIP, ENSG00000245281, CCN5, ARHGAP12, SAMSN1-AS1, ENSG00000259171, AC244453.2, ENSG00000273331, ENSG00000250257, LOC100505985, ASXL1, ZNF687, AC015726.1, HLCS-AS1, HSF2BP, CCDC163, ENSG00000259635, SKIC8, ENSG00000256128, IQCK, ENSG00000231070, ENSG00000279236, RPS3AP4, BCAS1,
APPBP2, RHOC, ENG, MIR2052, ZC3H4, GFAP, PTPRK, MIR4276, UBL4A, DHX40, LOC124903639, PDLIM7, GOT2, SLIRP, STAG1-DT, ENSG00000259349, AKR7A3, CENPS-CORT, MBD3L1, VPS13B, LARP4B, VPS26C, TMT1B, MICB, ICA1L,
ENSG00000223908, ALAS1, CCDC88A, SMYD3, SELENOI, TXNRD3, CCDC15, AC125613.1, ENSG00000234261, ENSG00000230457, MOV10, TKFC, HPCA, ENSG00000260213, EPHX3, KRT8, NFYC, BLCAP, ACADSB, GUSBP1, CCDC191, SCN3A, CLRN2, SH3BP4, PEX12,
CX3CL1, TAF4, LOC101929494, RAD17, RSPRY1, OR4K13, QRSL1, CSNK1G2, OR2T4, ERLEC1, CYFIP1, SP2, MRPL16, VGLL3, AC105398.1, HNRNPA3, ENSG00000213060, GPR15, ENSG00000223485, MTIF2, LIFR-AS1, ELOVL6, HSP90AB2P, ENSG00000273763, BRI3BP,
AC025244.1, CDKN2C, LINC01128, DZANK1, MTA2, TRAF2, TDP2, PEDS1, ENSG00000264874, ENSG00000257569, STK3, STIMATE-MUSTN1, LOC102723324, UBOX5-AS1, UCHL1, CCDC169-SOHLH2, GLRA3, KCNQ2, HMGB1P35, PSME3, EP300, TUBB2B, ENSG00000280042, VPS39, AC011500.3,
NDUFV3, ENSG00000240875, AC009309.1, ENSG00000235267, BYSL, AL135902.2, DNASE1, ENSG00000279908, C21orf58, IL17D, CNEP1R1, ENSG00000267532, VAV2, SGMS2, MIR1537, RESF1, PCF11, FAM107B, ANAPC16, ENSG00000261437, LYRM1, WDR82, AC013565.3, RPEP5, HSD17B3-AS1,
AC104984.2, AC004870.4, FAAP20, ENSG00000244541, DECR2, ATP6AP1, CFAP251, LINC01878, CRLF3, PSMA4, INO80, PCAT7, USP48, PTPRG-AS1, RBPMS, CDHR2, SNHG10, SLU7, GOLGA5, ZNF426-DT, SMARCAL1, MICOS13, NKX6-1, AL031772.1, NIT1,
RNF19B, GDPD5, ENSG00000263884, ENSG00000255339, CASC11, SYNRG, DDX6, EFCAB12, ENSG00000257520, LINC02312, SH3BP2, MIR6068, HLCS, CDKN2B-AS1, ENSG00000228074, MED31, SEC23A-AS1, PPP4R3A, ENSG00000239523, YBX2, ZCCHC7, VIM, SORBS3, LOC102723786, IGLV1-47,
LINC01800, WASF2, ENSG00000250910, ENSG00000279584, TNRC6B, RRP15, GOLGA4-AS1, H4C12, MDH1B, EIF3F, MYO5A, ATP13A1, LYRM7, CHMP4B, RPL36, RNA5SP266, AC084782.3, ENSG00000275163, SH3TC2, ZNF821, HDAC2, HILPDA-AS1, GBP7, ENSG00000256969, EAF1,
MTHFD2P7, MPDU1, ENSG00000258887, ENSG00000277129, F8, XPO6, PRRC1, PSMA2, KIF9, BCORL1, MAT2A, MKS1, LOC284788, GNB1L, GAPDHP34, C10orf88, ENSG00000248503, TMEM216, SEMA4B, USP38, HERPUD2, FAM3C, ZNF564, AP001107.3, IKZF1,
ENSG00000249367, ZNF565, LOC124900378, AC137630.3, TP53INP1, ENSG00000262623, MAP9, ENSG00000220343, ENSG00000259425, PTCD1, MIR4425, MAP7, DST, S100A10, DNAJB9, LINC01673, AC087257.1, ABCA4, ENSG00000280139, ENSG00000283000, TCTN1, MVK, FBXL20, PTOV1-AS1, DLX4,
ENSG00000283623, THRAP3, ITGB3, FYTTD1, CPD, HMGN5, PRKCI, HMCN1, DHRS13, RNU6-92P, C5, ENSG00000243403, NGDN, ZNF850-DT, KRT18P31, PDAP1, ELMO2, DDX10, RITA1, MRPL44, BTF3, SHISA3, GPR3, FMNL3, SAC3D1,
RAB11FIP1, MIR3922, OSGIN1, SH3BGRL2, RNU6-990P, ENSG00000246250, PRKAA1, RUFY3, ENSG00000275312, AC024681.2, ZFC3H1, IFT52, ACP4, ALDH7A1, TTC16, SMIM12, LRP3, ZNF397, PCSK9, ZNF850, HDAC10, ENSG00000249287, ENSG00000259786, MTX1LP, INO80B,
ZER1, ENTPD5, ALG3, CELSR1, GRHL1, MAT1A, CENPC, ENSG00000250815, ENSG00000214559, RNU6-1027P, FAM131B-AS2, AIFM1, NTPCR, OGFR, MARK2, ENSG00000268858, NET1, ANKRD40, TLE1-DT, BTBD1, ARL5C, EEF1G, DCTPP1, ATF7IP, IFT56,
EME1, SERPINF1, LBX2-AS1, PSME4, CHMP4C, ZNF675, MCRIP2, KHNYN, DTNBP1, NIBAN1, MPHOSPH9, FMO4, PLCD3, TNIP1, MSH2, CCDC82, ZNF547, SOS1, SNX17, EMD, ENSG00000228816, AC002310.2, IGFLR1, AL353801.3, SFTA3,
FGFR4, ENSG00000237637, NLRX1, GSTM2, ENSG00000247570, COIL, RPSAP54, ENSG00000260565, ENSG00000246889, AC068790.3, NCOA1, AC211476.2, SDC1, SPAG1, D21S2088E, TRMT11, ZNF516-DT, MAP3K3, OAS1, ADAM17, PTPN3, UFSP2, FLVCR1-DT, ABTB2, FAM217B,
SHBG, NOL12, HAUS4, IFNA2, ISCA2, DLC1, ENSG00000231961, GTF3A, ZNF354B, RAD51B, PCGF1, AC099482.1, RNU6-1156P, PPDPF, BCS1L, MXD1, TOR1B, CDCA8, FLI1, ENSG00000251670, LINC01962, ADD3-AS1, ATP5F1A, ENSG00000225264, PRKAR1B,
UGT2A1, MUC6, CRABP2, PMFBP1, AL691426.1, FCHO1, ENSG00000226803, RBBP8NL, LINC01844, LRP6, NISCH, MAK16, AL353732.1, ETNK2, MT-ND1, AHI1, ACADM, CAMK1, SESN1, SLC15A4, NIPSNAP1, RDH11, MIR548AL, TDRD10, ISG15,
FAIM, FUBP1, PLK4, ZNF830, CACNA2D2, SFRP4, INSC, SARS2, DNAH12, CTC1, RNF216, LSP1, AKAP1, TRIO, MTERF1, GDF11, MNDA, MACROH2A1, TMEM223, POLD2, ANKRD23, PPP2R2A, SYNCRIP, RN7SL261P, HIKESHI,
SGK1, ATF6, SUGP2, CABLES2, GGA2, TCF19, ZNF260, TTC14-DT, DNAJC9-AS1, RNY4P16, USHBP1, MSN, IPO11, ALKBH6, LASP1, SPINT1-AS1, ENSG00000269549, ENSG00000258863, MKLN1-AS, AC010273.3, LINC01278, HEG1, CHSY1, DCLK1, C3orf18,
BLOC1S3, ENSG00000227141, THEM6, GLI2, SVIL, SYCP1, BRMS1, ENSG00000231154, PDCL, RPN1, ENSG00000223478, WDR5B-DT, NDUFA2, RRAS2, MIR4632, ENSG00000214439, SERPINB5, BCL2L15, SPSB1, TCEA2, FOXJ3, TMA7, AC019103.1, SLC12A7, RPL13AP21,
AC091271.1, POU3F3, ST6GALNAC2, CFAP126, MT-TG, RPP21, AC079362.1, HIBCH, LOC100129589, CEP68, SUB1, GATD1-DT, SPEF2, PRNP, SLC25A25, PPP2R3B, ZNF544, SETDB2, ENSG00000279362, SNORD36A, RPL35A, ENSG00000224059, TNRC6C, VGF, KLRF1,
L3MBTL2, TMEM184B, PCGF3, RAB32, CRYGN, TAF1A-AS1, MFAP1, KCNH3, ENSG00000259099, VAMP1, GPRIN2, CRTC1, SPTAN1, ENSG00000280010, RNASEH1, CDYL, CCDC170, ARRDC1, FBP1, ENSG00000270576, FAM227A, H2BC5, HOTAIR, XYLT1, AC022509.4,
RAB34, RICTOR, ENSG00000263020, ENSG00000196951, SERINC4, VNN3P, LIN28A, NSUN7, LEF1-AS1, ENSG00000268061, AC068418.1, ZNF280A, NNT, ADRA2C, OTUD5, SEMA3B, IRF2-DT, PLEKHG2, CLPX, ENSG00000269590, UBQLN2, TAFA2, FBL, CCN2, ENSG00000255639,
WNT1, BAZ1A-AS1, COX7A2, RELT, XPO5, LOC646012, ENSG00000249738, NCOA7, AC103925.1, ENSG00000255236, DERL1, ENSG00000196741, PURA, AC010319.3, SEPSECS, LMO7-AS1, TNFAIP1, IL34, RNU6-199P, SIPA1L1-AS1, KRT87P, NFKBIA, ENSG00000239332, TAB3, AC007403.1,
CDC45, HSPBAP1, KRT8P22, ZNF678, SMG1P1, ENSG00000238058, CCDC83, UBALD2, ZBTB45, TNPO3, ENSG00000258224, HSPE1P19, IKZF5, AP000864.1, TXLNG, LINC00487, GCOM1, CILP2, PIP5K1A, ENSG00000234393, ENSG00000238344, AC006111.1, BAG6, FRAS1, TTR,
TMEM221, SEH1L, ENSG00000261496, PPIG, ENSG00000261804, E2F6, RABGGTB, MIR4502, GABRB2, KLF2, HIPK1-AS1, RIOK2, CCDC177, TRIM44, POT1, ENSG00000259179, SLC35C1, ZNF155, RBM5, SPATA7, FIRRE, LINC02023, AC104316.2, AC106820.4, NAA50P2,
CCDC47, ANAPC5, HP1BP3, KDM3A, FAM241B, AC016700.3, LPCAT2BP, LYPLAL1-DT, TTC7A, MISP3, SLC4A8-AS1, RPLP0, C5orf15, LBHD1, RTBDN-AS1, PLA2G6, ITPRIPL1, PPP6R1, NRL, RNF7, WT1-AS, POP4, LCDR, ENSG00000283156, ENSG00000265342,
MIR4698, TPM4, ENSG00000273249, GPR68, ARHGAP40, ZBTB10, AC100803.3, AL109811.4, SLC29A3, CSNK2B, RNU7-155P, AC008735.2, OR4F15, KLRK1, RBL2, RTN4RL1, H2BC14, ZNF33B, PPP3CB, EMX2OS, AP003550.1, COG2, ENSG00000229162, NUB1, NCAPD2,
PVT1, STK16, ENSG00000280187, ZNF70, ALG2, MIXL1, CYP2G1P, RNF145, MIAT, FAF2, RUFY2, IDE, KMT2A, FNDC11, KLC4, ADCY8, SLC38A8, LINC00160, PDGFA-DT, LOC124900562, CSTA, CLDN3, MEGF8, ENSG00000249085, BDH1,
MT-ND6, SIM1, NCEH1, NIBAN2, TRAV39, RABL6, FANCG, ZNF862, DIP2B, AL356019.1, FIBCD1, PMEL, GYG1, ZNF654, ZNF627, FER1L6, ENSG00000255054, STRADB, LEMD2, HSPB1, ENSG00000262633, AUP1, GNA13, NOLC1, ENSG00000283208,
ENSG00000260338, MTURN, LOC101929270, TIAM2, AP005202.1, AC106858.1, ADGRL1-AS1, FLNB-AS1, KDELR2, PPIAP93, ZNF585B, COMMD3, DELEC1, KNL1, WDR11-DT, ZNF225, CLCN6, DOCK7, CFLAR, PPP1R14C, PDGFRB, TSPAN4, CXXC5-AS1, PMPCB, MIR522,
GRB2, RPAIN, FBXW5, LTAP1, ZNF793, EVI2A, NLGN1-AS1, ARPP21, AC090227.3, MESP1, SERPINB8, TASOR, FUT8, AC004832.4, ENSG00000259595, RTP3, AC106874.1, MAGED2, SRGN, ENSG00000213711, RCAN1, TRIM23, RBM18, ENSG00000277469, RBM15-AS1,
LINC01013, LHX4, RNA5SP442, AF279873.3, CREBL2, SGTA, MECR, DENND3, ZNF567, NDUFAF6, AC092117.1, RPS11, MIR5684, RTL5, PABPN1, AL132655.3, ENSG00000279066, LINC02722, RPS3, SNRPG, ZNF691, SOX6, NHSL3, AC008641.1, ADPRM,
MOK, ENSG00000255513, ATG12, CNTRL, TEX41, AC012313.9, NCAM1, INSM2, ENSG00000251504, ENSG00000158169, CASP4, CCDC169, ADAM28, ENSG00000228175, LAMA3, PRDM14, ENSG00000227063, USF3, HTRA2, GPS1, ZNF268, USP49, FLT3, ENSG00000232482, SYNGR2,
EPRS1, HINFP, ATRX, ENSG00000273432, TLCD4-RWDD3, LINC02284, PLXNC1-AS1, SUGCT, ENSG00000251249, MME, ARL10, TIAM1-AS1, C22orf46P, CHD3, LINC03040, GNG12-AS1, ENSG00000226419, CMAHP, RNF167, INSIG2, CCBE1, AL139383.1, PGCKA1, CRYZL2P-SEC16B, NORAD,
ENSG00000262660, ARID5A, MIX23, MYL12A, IGSF9, SELENOK, AL049597.2, COL4A6, ORMDL2, HSF2, PNKD, ERG, PRODH2, LINC02950, GNPAT, LINC01504, PRKAR2B, PGAM2, OAZ2, SLC26A9, TBR1, PTK2B, ENSG00000258381, EPN2-AS1, LINC03015,
LRRK2, PITX1, ENSG00000230820, PACRG, BOLA3-DT, ENSG00000275011, CREB5, DMWD, ENSG00000279755, RNA5SP55, SSR4, C14orf93, PFKL, MAP2, SLC2A9-AS1, SNRNP200, NTRK1, DALRD3, CSNK2A2, RUSC2, HYI, DNAH10, HAND1, ENSG00000279591, GORAB,
AL645608.1, AHCY, RNVU1-3, PLCXD2, ENSG00000224260, DSTYK, ZNHIT1, EIF2B5, KRTAP4-1, CRIPTO, LINS1, ENPP1, AC233992.3, HAS1, GARNL3, LINC02514, ZNF317, DCTN1, AP000593.3, ADO, SCN8A, LINC02652, POLQ, ENSG00000269921, CFAP44,
MIR6752, ENSG00000226445, MARCHF7, HDLBP, NMRAL1, FSCN1, GGA3, UTP11, CLASP1, PPP1R13L, MT-CO2, SNX22, SLC6A8, IFT43, NMNAT1, AL445248.1, UFM1, SNRPB, ENSG00000260475, ARHGAP26, ENSG00000240535, CENPN, RRS1, NR1I2, SCUBE1-AS1,
MTMR9, PIGS, EPB41L4A, SENP1, RNU6-1160P, MIR4706, GNL3L, ENSG00000228327, ENSG00000238287, FOXK2, TMEM11-DT, C14orf39, LINC00974, EXO1, UBAC2, SERPINI2, DOT1L, IGFBP6, HAPSTR1, MRPS23, ZNF300, TSEN15, ENSG00000256826, HAS2-AS1, ZNF43,
WDR5B, SLC26A6, HELB, GOSR1, AC090679.2, ENSG00000281855, LOC124903670, LINC01876, SLC7A7, LOC124903956, RNA5SP301, CAMKMT, BMF, ENSG00000249898, ENSG00000254687, PSME2, ZNF394, ENSG00000227671, PTEN, PSEN1, BPIFB2, ENSG00000258474, SMPD1, MAGIX, ULK1,
INO80C, BCOR, AC009133.4, CKAP5, RPL23A, FBXL8, PRKAG2, FBXL5, BTC, SLC22A4, LINC00293, ODAD1, RECQL5, RASAL3, EPS8L1, PLXNA3, KCTD2, TUBB8P1, SACK1H, ENSG00000217746, ENSG00000231728, AC008060.2, RNU6-715P, ZNF611, NSD2,
MARS1, SPC25, TNFSF4, GET1, GSTCD, LOXL3, KCTD1, MT-TE, PIP5K1B, SMIM2-AS1, SP140L, DUSP10, ATP13A2, NAGPA, ENSG00000239985, CIPC, LRRC63, ABCC10, MUTYH, NDC1, TMEM200B, ISL2, HUS1, AL451085.1, ENSG00000249020,
RPS27A, ENSG00000264057, ATP6V0A4, ENSG00000183929, CCRL2, RN7SL169P, CMPK2, ZBED6, TM4SF1, SAXO2, PTMS, RAD51C, RHPN2, SLC9A7, PRR14L, LOC105372295, AC112907.3, IGSF23, ENSG00000267360, PPID, FDPSP6, LINC01905, PPP4R3B-DT, ENSG00000253549, ENSG00000226965,
ANKRD26, ATP8A1, SRCIN1, HYPK, AC009812.1, ENSG00000228956, ANLN, SAXO6, CEACAM19, ADGRF3, EXO5, TTC9, AC015813.1, POLD1, ENSG00000266824, SEMA3C, ENSG00000275294, USP13, LINC01485, LINC02268, ATG4D, KLF11, MSS51, PTPRJ, ENSG00000245112,
AC069234.4, ENSG00000267261, ARMCX5-GPRASP2, LMCD1, IL17RD, ENGASE, GADD45B, MAPRE1, DHRS4L2, ENSG00000253227, STAU2, DHTKD1, SMYD5, SIX4, AC109471.1, KANSL1-AS1, CCT6A, MPO, STPG4, DDIT4-AS1, ENSG00000234784, MTCYBP41, ENSG00000265593, ENSG00000283130, RPS7P3,
CNN2, FARS2, PPP1CA, PRICKLE1, MIR4757, SPTBN5, C11orf58, SUN1, RNU7-116P, LFNG, ENSG00000225981, ZNF205, CDH2, ALKBH5, MT-TM, CCDC148, HNRNPM, TBL3, ZNF793-AS1, SNORA80D, LOC105372738, PDLIM2, TBKBP1, PDIA4, SHLD2,
AL034546.1, ENSG00000216519, ENSG00000256810, RP9, ENSG00000280153, GLIPR1, DIAPH2, ENPP4, METTL16, ZNF804A, AIP, NDUFAF3, FILIP1, FLVCR2, SMG7, RTN4IP1, ENSG00000271779, SNAP47, PRKCB, AC007529.1, SLC44A2, WAC, LOC100288637, RPPH1, MIR7978,
TAF12, EXTL3-AS1, HMGB3P22, HLA-DRA, PLEKHG4, ENSG00000280233, SIN3A, AL117332.1, ZNF276-AS1, LOC105370047, ZNF527, LYPLA2, ENSG00000283332, RAB3D, CFAP36, SNORA74B, LOC283038, NELFCD, DHX36, AC079790.1, SLC39A13, YWHAQ, B3GALT5, RASAL2-AS1, AC011891.2,
ENSG00000237279, VPS51, ME1, ENSG00000255909, AL392089.1, KLHL7, LOC124900406, RN7SL41P, ENSG00000267179, ENSG00000255330, LINC00910, HSPB6, TCF3, LIN37, DEDD, CTSB, PTPRM, PSME2P3, SNORD93, SKIL, TMEM39B, RPL5P34, KANK3, DARS1, ZNF557,
GPATCH11, SHROOM3, PPIL2, NCALD, INKA2, TTC14, LRP10, SPAST, ENSG00000255663, ENSG00000273154, PYGO1, CFAP206, CCR5AS, CFAP77, AC090607.5, ENSG00000259115, VEZT, ZC3H8, VWCE, KRTAP13-4, COX7B, ENSG00000262384, AL392046.1, PLEKHG5, TRBJ1-1,
LRRC77P, PRKCH, ATP6V0CP3, RAB11FIP3, ZNF318, Y_RNA, CBL, AC074286.1, LTBR, LINC01770, ENSG00000226659, BPIFB4, HSF1, ENSG00000227946, YBX3, SNORD42B, CAMP, FERMT1, ADSL, ENSG00000171570, CCDC175, MIMS1, THBD, MIR7973-1, GOLT1A,
CCDC63, JAML, ENSG00000279306, LRIF1, THAP4, NANS, ATP6V0D2, ENSG00000267001, GMPPB, ALOX12B, H3C6, BUD31P1, MIR3193, CFAP65, ENSG00000278734, ANKRD11, LINC01840, LOC124904795, UNC80, PARP14, DAP3, ENSG00000227934, STARD7, OSBPL10, SEC14L4,
ENSG00000151327, TEX261, HSD52, MIR6790, JHY, RNU6-16P, RNU6-212P, PPFIA4, MRPS11, LOC100419762, LOC107986178, SDAD1P1, AC073046.1, RPL13AP6, CIAO1, CFAP418, IGSF9B, IQCH, PPP2R5D, CILK1, MIR1915, MIR181A2HG, TSSK4, SLC25A36, RIPOR1,
TAX1BP3, GLRX5, TACO1, LRPAP1, AC007663.3, ENSG00000249846, THBS1, ELOA-AS1, CCAR1, SH3TC2-DT, PLXNA2, TRAJ28, SPATA31G1, ZNF799, DKK4, ENSG00000257839, RNF125, COPB1, HROB, SUSD6, MYL6B-AS1, ENSG00000255641, DMXL2, CKAP2-DT, ATP2B1,
AC023034.2, TEFM, TEAD3, AC108142.1, FIP1L1, ITGA2, ENSG00000261711, FILIP1L, OR8I1P, ENSG00000225675, ZFYVE1, ENSG00000270412, AL158832.1, SP4, NAMPT, RAP1B, HIBADH, MTATP6P30, DNAH2, GMDS, COX14, MPPE1, ENSG00000220347, ENSG00000249740, ACSM1,
CYGB, ASL, ENSG00000235924, CTSD, LINC02833, TP53BP2, SYT7, RNU6-750P, ENSG00000255669, GFPT1, ENSG00000283422, RPL36A, PHTF1, NCOA3, WTIP, ENSG00000272853, EMG1, AC073626.1, HSPE1-MOB4, GRK3-AS1, AC087276.2, SPATA6, YBX1, ENSG00000260776, ENSG00000260778,
DNAL4, KIAA1328, RINT1, ABCC3, ENSG00000228293, MIR8068, ENSG00000177822, PIWIL4, ZNF26, ZHX1, UBLCP1, MRPL53, ACP6, RHOBTB3, LINC00466, PTGER4, ARHGAP5, NBN, GUSBP2, GPR176, SMG7-AS1, TMEM258, ENSG00000230185, CHD1, VAPA,
IRAK1BP1, SNX21, ENSG00000213393, MIR6833, GLRX5P3, ENSG00000260057, ATP11A, ZIC5, PARP2, CLCN2, NELFB, HMGA2, BCAT1, CLUHP3, CDC42BPG, MIR8053, SNAP29, LINC00838, AL158151.3, SAP30BP, LOC105370103, TMEM203, IFI44, ENSG00000227173, MIR4708,
BCLAF1, FAM120AOS, RAB28, SERPING1, ZCRB1, RUBCN, GMDS-DT, AC139530.1, ENSG00000236124, AGPAT5, LOC105379388, TMEM98, ECSIT, GSDME, MPZL2, SLC30A9, HSPA8P3, LHFPL3-AS1, ZNF48, CTNNB1, ENSG00000237470, CDK16, NFKB2, LOC100288146, IRX5,
ENSG00000255342, CPLANE1, CLASRP, RALGAPB, STX1A, MTND3P8, RPL6P23, DDX11, KPTN, NSA2, ZNF529-AS1, MCM3AP, ZEB1, RNA5SP283, TPBG, DESI2, CKMT2-AS1, SPNS1, IL6ST-DT, NUDT9, ENSG00000279964, TLE6, XRCC4, TTLL4, AC243967.3,
TSNARE1, KDM4A, H1-3, CTBP1, CTNND1, BNIPL, TPST2, ENSG00000230832, ENSG00000271395, PKP2, MRPS27, LEAP2, EPPIN, DORIP1, DIAPH2-AS1, CRB3, GPC6-AS1, KIF16B, SLC4A9, SPART-AS1, CHURC1-FNTB, GLT8D1, NEK11, LINC00515, AATF,
TAF5L, SLC12A5-AS1, PTAR1, EXOSC8, BMS1, ZNF587B, PSG5, ARID3B, AC139100.2, NUP54, CDH3-AS1, ENSG00000271849, ENSG00000224988, SLC68A1, RPAP3, UMPS, ENSG00000243280, ZNF300P1, ZNF485, EPC2, AC004839.2, SLC37A3, AC007029.1, MTND4P24, MFSD2A,
BRD1, LMX1B-DT, SCAPER, LINC00283, ENSG00000148362, MIR2113HG, HAND2-AS1, ENSG00000224358, ENSG00000258790, AHSA2P, SGIP1, NR6A1, EIF1AD, RAB5B, RNVU1-19, SLC30A6-DT, TRIM37, ENSG00000272969, EIF3K, LOC124900453, TRGJP2, MIR302C, RGS18, ROCK1, HBD,
PDCL3P7, CCDC149, PTPRE, REEP3, SPAM1, ENSG00000272162, ERMAP, ENSG00000262703, NOL6, LRRC40, CDK2AP2, ATP8B1-AS1, SLC17A7, STMN3, PTMA, ENSG00000235151, PPP2R5A, GSK3A, LINC00862, FAM216A, B3GNT7, HECTD1, CYB561A3, PHLDB2, ENSG00000267741,
THAP1, MSH3, KAT14, XRCC2, LINC01315, CRHR1, DGKH, KRI1, TRBV12-2, SHC2, CYP4Z2P, ZNF706, ENSG00000228968, ENSG00000226912, FLNA, LINC02749, GART, MAP3K9-DT, CDK5R1, DOP1A, KRTAP2-4, MOXD1, MT-ND5, AC104695.4, NUP42,
LINC02777, PPP1R3E, AKAP19, IRAG2, MEF2C-AS1, NFX1, ZFHX2, BLNK, MRPS21, COPRS, ZNF134, AL035420.3, AL031587.4, PRSS12, ALG14, ENSG00000279394, LAMP3, ENSG00000260641, RCHY1, MSANTD2, IL10, ELAPOR2, UBE2D3, MAPK10, AC007938.2,
ZBTB25, ENSG00000271119, RNU6-575P, GOLGA6L9, RNASEK-C17orf49, LRRC59, SWAP70, ARID1A, CDK20, ENSG00000216378, ENSG00000280893, GTF2E2, ARNT, HNRNPA1, IWS1, IGSF21, CENPQ, GRK3, RPL12, FRMPD2, HES2, ENSG00000229625, RN7SL582P, ZNF451, CBFB,
SPPL2B, ENSG00000232104, ATP5PF, SAMD4B, LRIG2-DT, AC025244.2, USP2, ZNF286B, GCH1, SEC63, PRKCSH, DUSP11, TUBA3FP, EIF4E, NABP2, ST18, RNF225, ENSG00000186854, HAUS8, ENSG00000272410, ENSG00000233871, EXTL2, USH1G, PLOD3, PIAS3,
COQ8A, AL645939.4, AL359233.1, ZNF480, ENSG00000236790, RALGDS, TSPAN13, ENSG00000279601, ENSG00000267314, RCL1, CCDC59, CYBB, IP6K2, EIF2S3, SLC5A4, CLHC1, SEPHS1, SMAD4, APOE, TRAM1, INHBA, TM2D1, ENSG00000214027, GRB10, LOC124901499,
NDUFB6, MEG3, SLC44A1, ELMO3, BHLHE22-AS1, ENSG00000261147, TMEM143, CES3, CYP1A1, SH3GL2, RNF44, ZNF526, ANO10, RNF40, ENSG00000283263, LINC02654, SPATA31F3, COQ6, NKX2-1, TPD52L2, ENSG00000228322, LOC124900521, RPL36P11, TUBGCP6, ZNF594-DT,
CST11, IRF7, NOL8, MTCO2P33, LMLN, CWC22, GRIK1-AS3, MIR6804, KCTD5, PLCD1, MAN2A1, TRAPPC4, PDF, YPEL5, RGS19, COASY, INSIG1, ENSG00000239828, HSPA8P6, ENSG00000230866, AL450344.3, TMEM255A, BACE1, RNU6-535P, ATE1,
SNRPC, LYPD5, ZSCAN20, NPY1R, ZNF232-AS1, CFAP96, C10orf105, SRSF4, EHD1, RN7SL774P, ENSG00000236136, UBALD1, ARHGAP27, ENSG00000280326, PLA2G4A, AC008083.3, XPNPEP1, ARSG, DNM1, RSPH14, ROR1-AS1, PLIN3, SCUBE2, ENSG00000279649, ENSG00000250329,
DGKA, SEM1, ENSG00000227224, ENSG00000260479, RBM27, RTKN2, MEP1B, NEDD4L, PRDX3, ENSG00000255396, LL0XNC01-250H12.3, ENSG00000236549, TIMM17B, EPHB3, VRK2, TSLIG3B, AC027237.4, HDAC8, MDS2, ENSG00000261227, JPX, RDH10, RAB12, UBE2A, LGR5,
POMT2, AL353708.3, TIA1, CSTF1, DHRS4-AS1, SERTAD2, ZNF559-ZNF177, PMAIP1, ENSG00000267751, SETD9, HIGD2A, FGF17, GATA3-AS1, FAM21EP, HCFC1R1, FOXL1, PTPN21, SSBP1, FGD1, STOX2, ASIC3, LRCH4, ENSG00000277427, L3HYPDH, ENSG00000259348,
ENSG00000281227, PTGES2-DT, ENSG00000224579, ZDHHC23, TOMM6, VDR, GRAMD1A, AKAP13, SAAL1, PLK1, NUP153, FAM47E, HUWE1, AC079906.1, XAB2, VWA8, AF064860.1, ENSG00000274819, KTN1-AS1, LINC01392, CAND2, AL353581.1, PAG1, ZAP70, ENSG00000228007,
ENSG00000274944, PCLO, MGST2, CUL5, ENSG00000278151, CHMP5, RNU5A-8P, TOP1, IER5L, ITGAM, AC097641.2, S100Z, EHMT2, PTPRH, SMIM29-AS1, LDB3, MCM8-AS1, KMT5B, ENSG00000251445, RPL7P49, GSR, MIR5091, ENSG00000204872, LMAN1, AC100830.2,
SREBF2, AC140847.1, BRD3, PSMA1, ENSG00000256966, RIPK2, SLC25A46, NT5C, ENSG00000243193, ENSG00000226756, LINC02552, DHX30, GABPB2, OR8I2, RPL26L1-AS1, TSKU, LYZ, ENSG00000258290, UBL3, PLD1, ADGRA3, OSBPL5, ABCA12, SERPINI1, EIF5,
ENSG00000218617, AC096708.2, BEGAIN, BLK, CD164L2, RNF14, TEX26-AS1, GAPT, TRPM8, ENSG00000234336, C9orf152, ARHGAP25, MCPH1, FAM124B, RPS5P5, SYT2, SEC23B, SNX19, ENSG00000268193, RPS6KA1, TMEM268, TXNDC11, ZNF142, EP400P1, POLH,
ARHGEF39, HOXB8, MB21D2, MAP4K1, MIR27A, CRYL1, NGLY1, ENSG00000249203, AC138512.1, ENSG00000258446, MUC17, ATP6V1G2, HMGB2, DCLRE1B, SNORD25, MTCH1, NPDC1, LOC105373223, ENSG00000228350, ENSG00000271380, ERP27, B3GAT3, ARF3, APRT, PRSS23,
LINC02028, AC026369.2, ADGRE5, APPL2, TSLIG1, AL359922.2, HADHA, NR4A1, ENSG00000268564, LINC00310, GFOD1, DAB2IP, KHSRP, ENSG00000248161, LOC101927798, NICN1, GUK1, UBE2L3, AC005912.2, CYP2U1, PRR15L, SCGB2A1, AC087235.2, FLVCR1, IL4I1,
PFKFB2, MIR4766, MAPK1IP1L, TRIM69, TCF7, ENSG00000204860, TNRC18, ENSG00000225297, GPN3, FAM133B, DPP4, GAREM1, MIR4492, KRT19, EPB41, HPS5, MTTP, GPI, LIN52, ENSG00000283143, G3BP1, CFLAR-AS1, MBOAT4, TMEM8B, TXLNB,
APCS, FADS1, EXD2, TMEM67, ENSG00000280369, GDPD1, IGFL2-AS1, ZBTB8A, TLX1, CAV2-DT, DUSP23, UQCC6, ASIC2, TLDC2, APLN, TOMM7, LINC01635, CNR1, IL19, TSGA10, NR2C2AP, PTPN18, PCDH12, NDUFS2, CPEB1,
TRIM22, ATG4B, ZNF430, TMEM126B, LOC124904151, PRKACA, REXO5, HGD, MFAP5, ODAM, SMURF1, MED25, ENSG00000141979, MBL1P, ZNF613, DLEU2, MARF1, MT-TQ, ENSG00000261202, STC2, SNORA11B, GCG, SSTR5, EFHC1, ENSG00000244167,
HCAR1, PRKG1, SNHG20, ENSG00000239944, AP003170.3, GRSF1, RPS20P28, MYO9B, NDUFB4, LOC100131557, ENSG00000232546, SSBP3, LINC02941, ENSG00000188280, HOXA7, ENSG00000226443, TMEM45A, SUGT1, WASHC2A, JAKMIP1-DT, COPS9, LINC01513, NBEAL2, ENSG00000256159, LINC02003,
SEPTIN2, EDC3, MPP4, TAX1BP1, PACSIN3, CMTM3, PIGT, TNPO1, HOMEZ, AC090360.1, CREB3, RNU6-869P, TACC1, TFEB, SPINT1, NDUFA6, ENSG00000258957, SOCS1, NEDD4, NUDT1, GRID1-AS2, FCER2, BRF2, PKD2, TENT5A,
MAD2L2, AZIN2, MAP1A, ENSG00000247199, LOC440180, ARPC1B, ENSG00000279067, XRCC1, RNU6-289P, GYPE, SNORD12, APBA1, RP9P, TFCP2L1, CRLF1, WDR91, ZDHHC3, FKBP8, AC243972.1, IFT74, PTBP2, CCDC40, SRRM5, ENSG00000251552, MIR3622B,
AC079760.1, BCL9, DMTF1, CFAP73, HINT1, CITED2, AC119677.1, CIMIP2C, ZNF273, ENSG00000236848, RBM42, SUZ12, TRADD, FGF18, ENSG00000258285, ANP32E, LOC102723971, SPATA32, AC093915.1, SDHAF3, ENSG00000229155, ZNF600, ALDH1L1, ZNF24, GATA6-AS1,
AL512408.1, ARCN1, USP54, MCMBP, SEPTIN8, MYO18B, SMASR, ENSG00000214289, CARS1P2, AC010976.1, LOC105372710, GOLT1B, NFKBIB, PRRC2A, CAND1, ZBTB4, CTNNA3, DENND4C, DNAJC3-DT, SLC39A9, ENSG00000232044, ZBTB11-AS1, ENSG00000280265, AC105393.2, MIR194-2HG,
RPAP2, RIF1, LPIN2, ENSG00000063587, ACOX2, SNX18, PRSS48, AP003031.1, MAPK14, LOC100420540, ENTR1, RBM26-AS1, PRRT2, DOK4, ENSG00000237892, CIZ1, AC037450.1, AC105460.1, RAB14, ATP2C1, LINC02723, COX18, AL365356.4, LINC02980, ATF3,
NR4A2, SCAF1, BRCA2, TUFT1, RMND5B, DDX11-AS1, RPRD1B, LPGAT1-AS1, ACOXL, ENSG00000259023, CKS2, MBTPS1, BAG4, ENSG00000260865, TIPIN, ENSG00000229982, ALDH3A1, RPSAP46, PCDHA8, HPN, MIR4482, VWA1, VLDLR-AS1, H4C8, COL1A2,
ENSG00000258101, PPP2R5E, UGT2B10, SNX6, FOSL1, LINC01895, OSBPL8, ENSG00000231933, MYSM1, GPRC5D-AS1, MIR5580, HMOX1, ENSG00000278822, TMEM69, ZYG11A, XPA, SLC25A6, SHH, TBC1D2, BAIAP2, ENSG00000280270, RAB21, ENSG00000279691, CTHRC1, ENSG00000251484,
RELCH, MYCBP2, MED15P5, KLHDC4, CNIH4, STX3, HASPIN, MEFV, ORAI1, RMND1, ATP6V1C2, RAB1A, TFAM, FAM111A-DT, ZNF181, GOLGA2P1, RNF186-AS1, PDXDC2P, RNU6-1191P, WHAMM, NOP9, RLBP1, TSSC2, ENSG00000252011, CKS1B,
PSMD3, TAFA4, WDR59, GCDH, LHX6, ATPAF2, CUL3, NOL11, LOC100419293, DIXDC1, LOC124900414, POU4F3, PRDM11, USP15, MEX3A, RPL11, ENSG00000272834, SNORA63E, CD19, MT-CO3, LOC100132280, LINC00536, RPS25P7, RIMS1, POLR3G,
BRD8, ENSG00000234206, HMBOX1, ENSG00000227706, ILRUN, VWA8-AS1, TOPORS, ENSG00000187812, WDR20, SNORD45C, CPS1, ZNF385D, CD109, MED22, ZHX1-C8orf76, USP8, PRPF31, SPAG7, TIMM10, RNU6-193P, EPHB6, ENSG00000266048, ENSG00000186301, AC007879.3, LOC345471

Factor: TCF7L2 (transcription factor 7 like 2)
